# Highly expressed in Smooth muscle cell bladder

Organism: Mus musculus
Source: miEAA, Cellular miRNAome Highly expressed mature

microRNAs (10):
mmu-let-7c-5p, mmu-let-7f-5p, mmu-miR-100-5p, mmu-miR-127-3p, mmu-miR-143-3p, mmu-miR-191-5p, mmu-miR-21a-5p, mmu-miR-22-3p, mmu-miR-26a-5p, mmu-miR-27a-3p
